Disease: autosomal dominant nonsyndromic deafness 86
Species: Rattus norvegicus
Database: Alliance of Genome Resources disease annotations
Description: An autosomal dominant nonsyndromic deafness characterized by late-onset progressive hearing loss through p53-mediated hair cell apoptosis that has material basis in heterozygous mutation in the THOC1 gene on chromosome 18p11.
Identifier: DOID:0070610
Synonyms: Deafness, autosomal dominant 86; DFNA86; HEARING LOSS, AUTOSOMAL DOMINANT 86
Parent terms: is a autosomal dominant nonsyndromic deafness
Evidence codes: IEA electronic annotation

Associated genes (1):
- Thoc1 (THO complex subunit 1): implicated via orthology, IEA based on THOC1 (Hsa)
